Organism: Caenorhabditis elegans
Source: WormEnrichr library Phenotypes WormBase 2018
Set type: genes associated with a phenotype

Genes (133):
aat-4 aex-5 air-2 B0280.17 baf-1 bar-1 C43H6.4 cbp-3 cct-1 cct-3 cct-5 cdc-25.2 cdk-1 ceh-6 cpf-2 cpsf-4 cyb-3 cyd-1 cyl-1 dut-1 egl-5 elac-2 epi-1 exos-4.1 F10E9.4
F10E9.5 F19B6.1 F20D6.11 F27C1.3 F30A10.9 F53E2.2 F54D1.6 F55F8.3 fkh-6 gbf-1 gei-4 ggtb-1 gon-1 gon-14 gpr-1 gpr-2 hcp-6 hda-1 him-1 him-14 him-4 hlh-12 hlh-3 hmg-4 hsp-3
icd-2 icp-1 ify-1 K09C8.2 K12H4.3 kle-2 klf-3 lam-2 let-526 let-716 let-92 lin-29 maph-1.1 mcm-3 mfap-1 mig-38 mig-6 mlt-2 mog-4 msh-4 mtr-4 nath-10 nhr-61 nog-1 nos-2
npp-9 orc-1 pha-4 pold-2 pop-1 prp-9 ptpn-22 pxf-1 rap-1 rbm-22 rbmx-2 rho-1 rpa-1 rpac-19 rpb-7 rpc-1 rpn-6.1 rpn-7 rps-21 rps-28 rps-29 sas-5 sec-11 smc-3 smo-1
sna-2 snap-1 snu-66 spd-2 spp-1 stn-1 syf-1 sys-1 T02G5.11 T07C4.3 tag-335 tba-2 tbb-2 tin-9.2 tlk-1 tln-1 tpxl-1 uaf-1 ubc-7 unc-112 unc-60 unc-73 utp-14 W03F8.4 xrn-2
Y39G10AR.9 Y45F10D.7 Y54E10A.10 yars-2 ZC434.4 zen-4 zipt-7.1 ZK899.2

Set: male somatic gonad development variant WBPhenotype:0002188
